Organism: Homo sapiens
Source: Probes & Drugs

Targets (8):
- LMNA (lamin A/C): biochemical pActivity 4.8
- KMT2A (lysine methyltransferase 2A): biochemical pActivity 4.85
- GLA (galactosidase alpha): biochemical pActivity 4.95
- MEN1 (menin 1): biochemical pActivity 4.85
- TGR: biochemical pActivity 4.7
- FFP: biochemical pActivity 4.55
- HSD17B10 (hydroxysteroid 17-beta dehydrogenase 10): biochemical pActivity 4.6
- ALDH1A1 (aldehyde dehydrogenase 1 family member A1): biochemical pActivity 4.4

Compound: PD216928
